Gene list: MDA-MB-157
Species: Homo sapiens
Database: Harmonizome dataset Klijn et al., Nat. Biotechnol., 2015 Cell Line Gene Expression Profiles
Description: disease: carcinoma (mammary gland primary) (Cell Line Ontology, CLO_0007632)
Set type: cell line
Association: gene-cell line associations by differential expression of gene across cell lines
Measurement: gene expression by RNA-seq

High expression (1414):
OLFM2, BIRC5, RNF14, PCDHB14, DCTN4, METTL22, NTPCR, TAF7, AMZ2, HCCS, ZNF354A, CENPA, ZNF410, RABIF, SMIM11, HDAC3, GNG10, LOC100505991, PCDHB9, SLC35A4, BOD1, DNAJC25-GNG10, SNX17, DNAJB13, LOC100507033,
ZBED8, COL5A3, TMLHE, PRECSIT, EIF2B2, FAAP24, NFU1, AIDA, HARS2, TAF1A-AS1, ACYP2, SUV39H2, G3BP1, ISOC2, NUDCD2, ZNF625-ZNF20, ZNF674-AS1, PRAF2, ZNF20, CYB5D2, GDI2, FH, ZNF599, HSF2BP, IAH1,
TMEM50B, TTC33, DHRSX, CYP1B1, EMC3, YWHAQ, KPNA2, GPKOW, DNAJC18, UBE2Q2, ATP6V0E1, TIGD6, BRK1, SUMO3, ZSCAN31, CLIP3, LAPTM4A, DPH3, HACD1, EIF4E2, SEC61A2, ENDOV, COQ6, CAP2, LOC100652758,
SPRTN, CPQ, PSMG2, YIPF4, CHN1, ZNF461, NRBP1, LYSET, LINC00662, ATP5F1C, SKA2, SUMO2, ZNF664-FAM101A, THAP8, RAB2A, ZNF670-ZNF695, SEC13, POP4, UBE2A, ACOT9, IL10RB, RAB1A, GALR2, UBTD2, FBXL5,
AURKA, MIS12, ZDHHC4, KDELR2, SNAP47, THUMPD3, UBE2F, SRP68, TRIM52-AS1, SEPTIN4, SRA1, JAGN1, EIF4A3, PTRHD1, FKBPL, ZNF585A, EFNB3, CMC4, NDUFA2, ARMC1, TBCB, SNRNP27, COQ2, DESI2, ATF2,
PSMA2, PFDN1, IFNGR2, TFPT, PRCP, CFAP36, LZIC, ATP5PD, ELMOD3, ENY2, CUL4B, FUNDC2, FTSJ1, DYNC1LI1, THAP1, ELP5, UBB, FBXO38, POLE4, CNIH4, PRADC1, SIRT2, CCT4, LRFN3, ICMT-DT,
CDC42, HARS1, GNPAT, RWDD2B, SPARC, ACTR2, PSMD8, PNMA1, URI1, ZNF527, GALK1, CALM2, EYS, ISCA2, UBE2W, GSTZ1, TUBD1, DERL2, FUNDC1, TSEN34, OST4, ARPC4-TTLL3, NDUFA1, DSTN, CCDC102B,
CRIPT, ZNF420, ARPC4, ZNF565, CNST, PRMT2, RTF2, DIP2C, LOC100507507, TM2D2, ZFYVE1, TBC1D25, RNF2, ATP6AP2, MBTPS2, MTNAP1, TK1, C19orf12, COMMD1, ZSCAN16-AS1, ZNF699, CCNE1, UBXN2A, AZIN2, AIG1,
CENPL, MTCP1, NDFIP1, ZNF695, ZMAT2, PIMREG, LOC100507546, SAP30BP, SLC38A6, ZNF529, C2orf42, CDC73, IFT43, TCEA2, PHYH, MSL3B, MRPS6, OGG1, CRYZL1, NUDT16L1, SEPHS1, C16orf95, CRBN, SUMO1, TMEM138,
RAB23, TMEM59L, CIDECP1, PAPOLG, AIMP2, GPATCH2, ARL8B, RP2, SGCE, USP11, INTS7, PGLS, VAMP7, ALKBH7, ZNF189, RBAKDN, EIF3K, PAIP2, TRIM37, PHTF2, VBP1, GOLGA7, GET3, PRPF18, CAPNS1,
MXRA7, LOC100293044, IVNS1ABP, GPR137C, MKRN2, MIR4709, ADORA2B, NIF3L1, PEX12, ATG7, TTK, SOCS5, CD14, KCTD2, RAF1, LOC100506207, MDH1, STAC2, SPTLC1, ZNF177, YIPF5, ASNSD1, KIAA1191, ALKBH1, LIN9,
SEC61B, GPS1, DPM1, CYTOR, YTHDF3, SGCB, GULP1, NME2, ANKRD16, GGPS1, SLMO2-ATP5E, LYRM2, BCYRN1, PCTP, EXT1, STON1, CUTA, ZNF559-ZNF177, DDX39A, KLHL7, MRPL54, COPS3, LSM11, MCRIP1, ATP5F1E,
TEX30, SPATA7, SNX7, CBR3-AS1, C4orf46, ZHX1, AGBL5, TM9SF2, NKIRAS1, PCDHB10, PIGF, ZNF846, YAE1, COG1, RPP40, MAP1LC3A, NT5M, ERP44, GPR75-ASB3, SOD1, CYB561A3, SRP9, TMEM14C, TTC1, SAT2,
SNX14, DCXR, YWHAEP1, ZNF875, PARPBP, ECPAS, CCNG1, SMG8, C7orf25, COX6B1, LOC285819, RAP2A, USE1, MOCS3, SAMTOR, S100A3, PRDX4, SENP3, ASB3, APPBP2, ZNF812P, LSM3, ZHX1-C8orf76, GABARAP, MID1,
SMIM7, SEH1L, MRPS7, ALYREF, MINDY3, PSMC2, NPC2, RPEL1, DDAH2, CBR3, CLUL1, RPL38, STAMBP, ATP5PO, UQCRFS1, ARV1, ZACN, COA8, RPS6KC1, WFDC21P, TRNT1, COPS8, MBNL2, HUS1, PPP1R3F,
HEMK2, GATD3, NUP85, NPLOC4, C8orf76, LENG1, TAF5L, RSU1, GLIPR2, COA1, FAM220A, PIGY, PPP2CA, FBXL2, WDR13, RETREG2, ZNF440, CSNK1A1, ARL16, PSEN1, VMP1, ZNF302, EIF2D, RNF167, ELOVL5,
RHOQ, STARD3NL, ASPSCR1, HSPA13, TACO1, LOC145783, RAD18, RNF130, CEP19, MAPK9, STON1-GTF2A1L, TUBB, CCNB2, ZFX, MRPL33, WDR83OS, DCAF4, TTC7B, CCSAP, IFNAR1, IL17RC, MFAP3, CCNA2, COX7A2L, SHISA4,
METTL6, SBSPON, TCTA, FAM50A, CRLF1, NMT2, NUAK1, C5orf34, SCCPDH, RBM4, SNTA1, TMEM120A, NDUFB1, RAC1, FMC1, VAPA, H2BC5, ACTR1A, MRPL50, HSD11B1L, RBM22, LRRC37BP1, NCAPH2, HIGD2A, SUMO1P3,
ADCK2, PEX2, GLRX2, STMP1, MARCKS, NAPG, PRPSAP1, TRMO, METRNL, FAM3A, PRIM2, PCID2, SNORA14B, EXOC7, CDC25C, SLC36A1, TBCE, WDR83, SPC25, WDR45, CPSF4L, RPS14, ACBD3, FAM171B, BFSP1,
PEAK1, TRIM7, MRPS23, TMEM43, RRM2, MTFR1, SAP30L, HGSNAT, TRAM1, HCFC2, TAF11, SETD3, C9orf40, ZNF566, ZCWPW2, BABAM1, MIR497HG, IFT22, SLC30A6, LOC100507437, SNHG28, TINCR, DYNLL1, SGO1, CRELD1,
CARS2, TIPRL, ZBED11, ETNK2, CSTF1, NUDCD1, NUCKS1, GABPA, COQ10B, TRAM2-AS1, NEU1, CHMP3, RAD51C, CDC23, COPS4, MAD2L2, ZNF322, RNF25, URB1-DT, BTD, PITRM1, LOC100130093, CDKL5, PMM1, NXN,
MOB1A, ZNF181, RPS27A, NIPSNAP2, ZC2HC1A, ZNF232, LOC646903, PRKACA, RNF103-CHMP3, YWHAZ, LSM5, ZNF442, ISCA1, CAMTA1, MPV17L2, ZNF585B, PSMA7, AAMDC, MORF4L1, MRPL55, BOLA3-DT, TIMM17A, ACOX1, GNA13, COMMD5,
RYK, PMCH, ZNF567, RNASEH2A, RPS4X, DNASE1L1, DLX4, DEGS1, COX7B, ADPRHL1, POMT1, PGF, AOPEP, SPIN1, RNF5, CCDC22, RO60, ARAF, SNHG16, ZNF260, MAIP1, CTSO, PEX39, LINC00674, GON7,
CARHSP1, RRAGA, HCP5, ATRAID, CDK5, SLC25A11, CCDC126, SYT15, ERGIC3, PPP4R1, MRPL58, RPS10, NDUFA13, SHBG, SYCE2, KPNA1, C1orf53, SNHG10, SCO2, MEA1, ERICH6, ZKSCAN5, RNF216P1, MCTS2, SLC25A33,
MAPRE1, ANXA6, C19orf53, ZNF93, PCDHGA8, CEP112, TWSG1, SUGCT, AP2M1, RBM34, SEPTIN7, RNASEK-C17orf49, NTAQ1, RHOBTB1, CTNNAL1, JMJD6, LOC728752, FBXO4, OTULINL, LOC100506922, KLHL9, ZNF426, ZNF564, GDF9, ZSCAN12,
TADA3, NHEJ1, RPL26L1, MARCHF5, CDKN1C, TIGD1, NME1-NME2, MRPL39, TRPC1, HAUS8, KIN, JMJD4, UBAC2, WDR26, CCNB3, HMGXB3, CCDC34, TCF19, TMEM256, KLHDC8B, SNX3, CALR, ZNF14, THUMPD3-AS1, HOMER3,
FBXO17, ITGAE, PQBP1, PLPPR2, YPEL5, TUBB6, PITRM1-AS1, ZNF383, MSL3, ZBTB21, GPR161, CIBAR1, DECR1, PSMD10, MAGED2, XPO1, FRMD6, PTTG1IP, SMYD2, RIPK4, OPTN, ELK1, DDX56, PCDHGB2, POLR2K,
SNAPC3, PCDHGA7, CHST14, AP5S1, DNAJC8, CCNI, NTAN1, VPS54, COA3, LSM1, CINP, GPR156, HDAC8, RAE1, FAM114A2, PPP2R5C, PSMG3, TUBA1A, MXD3, BRF2, HACL2, CENPW, ARF1, INVS, BROX,
PLPPR3, BACC1, ATP5PF, PDZD11, TMEM60, STAM, DNAAF8, ZBTB22, ATG5, AVEN, GNB5, ZNF561, CCZ1B, ZNF669, STK16, PCDHGA5, ZNF436, NR2C2AP, EBP, FBXW11, ARL4A, MRPL13, TMEM147, MMADHC, SPIRE1,
KRT10-AS1, UROS, PCDHGA1, MIR4435-2HG, RNASEK, KCTD12, ATP5MC3, PCDHGB3, GPN1, UBA2, SYT2, PCDHGA6, PCDHGC4, REEP1, SIPA1L2, BTG3, COA6, PDCD5, SAR1B, ADNP, GCGR, ZNF484, PCOLCE-AS1, TTC38, TMEM263,
IL11, DNPEP, PCDHGA3, PCDHGC5, ZNF367, CHCHD2, LNPK, TERF1, PCDHGA4, CEP76, CCT7, H2AC6, MED7, PCDHGA9, PCDHGA2, MSANTD3-TMEFF1, PSMD12, SUPT4H1, DRC8, TRAPPC1, DISP2, SENP3-EIF4A1, PPP4R3B, ZBED1, CDKN2D,
PCDHGC3, RPN1, PCDHGB1, EID1, PCDHGB4, TTC9C, PCOLCE, PCDHGA10, ZNF519, PCDHGB6, MIMS1, LOC100507554, PPIC, TXN2, BSX, RNF181, BBS9, NECAP2, DCUN1D4, ELOC, MOSPD2, PRKRA, BLVRA, MAP3K3, CALHM2,
NENF, PFN4, USP16, ASF1B, LSM2, FAIM, RBM4B, URGCP-MRPS24, CTNNBIP1, RACK1, NAGK, ZNF250, ADGRA2, NECTIN3, PEX13, POGLUT2, SLC36A4, PPIL1, PCDHGA12, GPR108, ZNF627, NDUFV3, LOC440600, CAMSAP2, PRELID3B,
PCDHGB7, TATDN2, NDUFA6, FHAD1, PURA, SOWAHD, MORN2, MRPS12, ZC3HC1, ANAPC11, RPL32, TMEM126A, ICOSLG, DCAF7, EIF5A2, RSPO1, AREL1, IGFBP7, PCDHGA11, CCDC167, SLC66A3, ZFP90, ADGRG2, FYTTD1, GINM1,
COIL, CHM, TRAK2, METTL23, UXT, SRPRB, MYL6, CLPP, PCAT6, DERL1, ZC3H14, SYNPO, ANAPC15, ACHE, CAPZA2, SIVA1, PCDHGB5, NSMCE2, SUSD2, TRMT1L, MRPL12, PET100, EIF4A1, RAD1, PIGC,
WIPI2, NDRG3, RBBP9, LAMA2, GNA12, ZNF358, GYG2, FARS2, TLCD4, CRTAP, DYNLT1, TEX56P, MALSU1, DCHS1, NFKBIL1, TTC13, CLDND1, TMEFF1, MRPS24, C1QL4, GLO1, HPF1, NUP133, H2AZ2, KCNE2,
RAB12, CDKN3, ORMDL1, ANKRD50, ZNF675, PPP1CB, GSKIP, PRKAR1A, LOC100506713, GNAS, HNRNPLL, TENT5B, SUSD5, UBIAD1, BAG4, SAYSD1, IDH1-AS1, MPPE1, FNDC5, TAGLN2, IPO5P1, ALG1, ATP5MJ, C6orf62, NEK10,
UBL5, CDC25B, OLA1, KIAA2013, CNOT6, NELFCD, MIMS2, SUB1, STT3B, SMYD3, NR3C1, JPT1, ZNF12, AZIN1, HEATR6, RPS10-NUDT3, DPM3, ZNF443, SIRAL1, SLC38A12, LYPLA1, SMIM19, RPUSD3, SNHG3, CDCP2,
C2orf68, TBC1D19, ETAA1, FAM32A, SNHG19, RFXANK, PSEN2, COPS7B, APLP1, CHAF1B, SUMF2, ZFP1, SLC29A4, CENPP, UQCC2, ABCB10, SELENOM, ZNF674, BCAP29, VASH2, ADH5, ANGEL2, DGCR6, NNT, VDAC3,
MED30, LAMP2, MGARP, FAF2, RBMX2, LGALS1, C17orf100, ADI1, EMILIN2, CDK19, C2orf69, SVBP, DISP1, CYB5R4, NSL1, DUS1L, KIF26B, CNOT8, USP9X, NCBP2, RPS6KB1, PPP3R1, DLST, MTMR14, FAHD1,
MYL12A, CYB5R1, ECH1, KLC4, PODNL1, ARSD, MRC2, P4HA2, SLC9D1, PSMG3-AS1, RAB22A, PPIL3, FBH1, ZFR, ADIPOR1, ABHD13, WASHC3, QTGAL, UBE2T, DNAJC27-AS1, RALA, ZNF561-AS1, TEX14, PEPD, BCKDHB,
TSEN15, H2AC12, SEC31A, POLR2I, GRPEL2, AP4M1, FKBP8, SMARCAL1, CCDC32, ZNF85, ALDH7A1, SSR2, NIPSNAP3A, NUDT14, CELF5, TEX10, TMEM230, HSPA14, MMGT1, DICER1-AS1, UBE2E1, TAP1, RARS1, ZNF146, FEZ2,
LOC148709, TAF9B, MAP2K6, TMEM9, LOC100506469, FN3KRP, SLC35A2, DNAJB1, PRELID2, EBF4, CYTH1, PNO1, CTNS, TUBB2A, TGFB3, ERLIN2, HHAT, C5orf22, MRPS17, MED20, LOC100128164, NME1, DTWD2, TSNAX-DISC1, TTI2,
MED31, ZNF799, DNAL1, NUDCD3, SMS, SPATA24, PLP2, STX12, FRMD4A, SPAG7, RTN4, PSMB1, MATR3, UBE2V2, CNIH2, SNX16, TAF2, TSPOAP1-AS1, MEIOC, ZNF784, LOC100130027, CTHRC1, KCMF1, SNRPC, LYPLAL1,
RAP2C, DRG2, CD99, TSPAN17, MEIG1, BCAP31, DPY30, GSTM3, TBL2, ALG2, SCPEP1, PITPNA-AS1, HEY1, ABI3BP, ZNF81, TSTD2, ZNF483, BORCS7-ASMT, RGS9BP, DYNC1I2, PDIA3P1, PSMB8-AS1, P4HB, GEMIN6, SRRM3,
IFI27L1, LINC01816, CDCA4, PTPN2, ZNF726, SF3B6, FSAF1, BAIAP2-DT, FBXO5, SUCLG1, MIR4742, ATOX1, SYS1, LOC100507316, ZNF441, SLC30A3, SEC14L1, TLK2, OXCT1, NDUFA11, MCOLN1, MIB1, UBE2C, HLA-C, TRIAP1,
MIR3620, GPRASP1, RBM27, LAPTM4B, SLC25A18, C1orf216, ECI2, BBS12, H2BC11, EMILIN3, RNASEH2C, OSTC, MRPL38, TMED10, ZNF32, SPPL2A, UGP2, SPHAR, C21orf91, VAPB, RPS18, RRAGC, RPSA2, RPL30, EMC7,
KLF11, QTMAN, NDC80, ITGA9, COL6A2, CLTC, DUBR, MMUT, ZNF140, NANS, TVP23B, FLJ41757, DSN1, RPE, LRRC8E, SLC41A1, CHCHD3, TMEM237, EEF2KMT, AMZ2P1, ZNF607, SETMAR, ANTXR1, MSANTD3, MRPS14,
NIPSNAP3B, AOX2P, ADCY9, TYW2, SURF4, ATL1, MOB4, ZNF850, TEX261, ZNF439, ZBTB35, PTRH2, TRPC4AP, PIGX, WTIP, KIFAP3, FBXO24, NDUFB2, GID4, SLC25A35, PAPSS1, RANGRF, NOL11, NPR3, RPL28,
STK17B, VPS28, DCTN3, HAT1, SDE2, ASCC1, FNTA, FCF1, CNOT9, ILF2, TOLLIP-DT, SDF2, ARMCX6, CAND2, KLHDC3, PCYT2, HLA-A, RHOA, TMSB4X, LRRC37A3, PCLO, C2orf76, HLA-J, ACTA2, TRAPPC5,
VIPAS39, ZFAT-AS1, HSPA2, SUV39H1, TMEM121, KCNN1, MAP4K3, ZNF251, FAM161B, PLAAT4, CAMK1, HYLS1, MGC16275, EXO1, FSTL1, BMPR2, PSENEN, TSPAN9, AS3MT, KRCC1, ARL6IP1, RBBP5, PP2D1, FN3K, RBM14-RBM4,
GUK1, ENOSF1, TNNT1, PIGK, RAB10, LDLRAD4, PDE6D, PAPOLA, ZNF709, CEP70, COL6A1, HADHB, WDFY1, TMEM65, SCN1B, RNF32-DT, COPE, ACSBG2, RNF139, DEPTOR, RBM7, HERC5, DAGLB, PIGP, GABARAPL2,
RRP36, RNF114, MIR4647, NAA38, MPDU1, B3GALNT2, CPNE1, COL9A2, NFE2L2, H3-3B, TMEM64, GGH, SLC22A4, NAA10, TICAM2, SLC35B3, FANCC, APOO, SMPD1, NFYA, CLIC1, UBA1, COL12A1, HLCS, ANAPC13,
DHX40, CEP41, FIBP, MYL9, SNURF, PPP2R5D, VIRMA, AUP1, SKP1, PORCN, CSF1R, CCDC47, COPS5, GNPDA1, LOC643770, PPP1R2B, TMSB10, FANCD2, DCK, GNAI1, SNRPN, HEATR4, NUDT5, ARL2BP, KIF17,
MAPK14, MRPL22, MB21D2, RPAIN, GNAI3, CFAP221, FAM76A, NKAP, AMD1, ACOT8, TMEM256-PLSCR3, ZNF69, RNF157, MSH6, HS6ST1, HJURP, IFT70B, LOC100506844, JPH3, UBE2F-SCLY, TLCD4-RWDD3, LMAN2L, CEP89, OVCA2, SLC35A5,
TKTL1, POLR1F, C1QBP, DLX1, DNAJC3-DT, USP39, SLC26A11, PLIN3, DYNLT3, GNE, BCL6B, KLHL12, UBE2G1, PEA15, ZFAT, HMGN2P46, PLA2G4C, H2BC6, PPP3CB, URGCP, ARL8A, TUBB4A, CENPS, DLK2, RAB9A,
PARK7, GNAL, LINC00310, CCDC127, DTL, UBR3, ZNF433, BCAS4, TSNAX, MED27, CGRRF1, TMCO1, ATXN3, RAB31

Low expression (208):
SNORA4 ANP32A SPG11 PLEKHM1P1 STAG1 NCK1 CNOT6L RPL23AP82 MED16 RABL2B MARCHF7 TENT4A IL20RB SNORD22 SNORA81 ZNF276 MED25 BLZF1 RANBP10 SUPT5H SNORD2 FBXO46 FANCA NELFA DRC2
SNORD18C SNORA27 KMT2D WDR90 EP400 ZC3H4 ZC3H18 PLXNB2 FNBP4 R3HDM2 NPIPB11 ANKRD36 DHX34 RAPGEFL1 OPA3 DMXL1 CMAS CNTRL SNORD30 KATNIP PROSER1 SNORD35A DENND4B MTHFSD SNORD5
EIF3C PRRC2C ATXN2L FYCO1 LTB4R2 HERC2P9 TAF1C ANKRD36C B2M CCAR2 SNORD58C PRR12 SNORA33 HDAC10 SZT2 LRP5L SMG9 CLASRP POLR3E HERC2P2 DDX11 SAMD4B SFSWAP DENND6B NME3
AKT2 LOC100129215 LOC100506486 NFRKB NAA16 HNRNPUL1 CAPN10 MAMDC4 NPEPL1 ZMYM2 WDR73 MIR943 MT-TR NUP62 SNORD31 SNORD83A BDP1 MAP3K10 MT-ND5 ARHGEF1 GOLGA8B SYMPK ZNF587B BAX RANBP2
DDX12P SCAF1 BICRA LINC00641 LY75-CD302 ZDHHC7 PTPN23 SNORD26 XRCC1 ZFC3H1 ZMYM5 VPS9D1 PPP6R2 SNORA52 REC8 SRSF5 MYH9 ZNF574 ZNF397 REXO1 TPR GSK3A KCNJ14 SDHAP2 LOC100289511
GSE1 LETM1 SLTM FAM184B CEP290 FCSK DCAF16 SMG1P7 MKNK2 SCAND2P SNORD46 SNORA44 SNORD100 THSD1P1 PPP5C DGCR8 LRSAM1 C19orf48P KLHDC4 ANKRD11 AP3D1 ZNF587 CCDC9 CFAP44 MYCBP2
ZNF384 VPS9D1-AS1 AKAP9 AGAP6 ZC3H13 BOD1L1 VRK3 NPFF RAB14 SNORD32A AFG2B KANK1 SEC16A LOC150776 CDK9 SNORD34 SNORD19B LEMD3 LOC100288123 RPL23AP64 SBNO2 IGFALS RELCH SNORD28 PTGES2
CEL HECTD4 C9orf72 SNORD21 BMS1P4 MTND2P28 CCDC97 POLR1G SETD1A SNORD60 N4BP2L2-IT2 MIR1226 SNORD45C MGC15705 SETD1B NPIPA5 SMPD3 NPIPB3 RBM19 INO80 MT-TL2 NBEAL2 SLFNL1 SNAPC4 EIF5B
LOC100506458 GIGYF1 TMEM94 ETNK1 ERCC1 DOT1L PKD1P1 CFD
